Thrasops jacksonii: curated Gene Ontology annotations
Source: UniProt-GOA
Evidence codes: ISS sequence or structural similarity

extracellular region (cellular component, GO:0005576)
- A7X4I7 (Waprin-Thr1): located in, ISS

venom-mediated disruption of cell wall in another organism (biological process, GO:0044278)
- A7X4I7: involved in, ISS
